Organism: Rattus norvegicus
Source: Rat Genome Database disease ontology annotations
Evidence codes: ISO sequence orthology

Genes annotated directly (1):
- Brca1 (BRCA1, DNA repair associated): ISO from OMIM; ISO from ClinVar PMID:10644434; ISO from ClinVar PMID:30652428

Disease: Fanconi anemia complementation group S
A Fanconi anemia characterized by developmental delay apparent from infancy, short stature, microcephaly, and coarse dysmorphic features that has material basis in compound heterozygous or homozygous mutation in the BRCA1 gene on chromosome 17q21.
Identifier: DOID:0060979
Synonyms: FANCS
Parent terms: is a autosomal recessive disease; is a Fanconi anemia
